GO term: regulation of intrinsic apoptotic signaling pathway
Species: Sus scrofa
Database: Gene Ontology annotations
Description: Any process that modulates the frequency, rate or extent of intrinsic apoptotic signaling pathway.
Identifier: GO:2001242
Synonyms: regulation of intrinsic apoptotic pathway; regulation of intrinsic apoptotic signalling pathway; regulation of mitochondrial-mediated apoptotic pathway
Parent terms: is a regulation of intracellular signal transduction; is a regulation of apoptotic signaling pathway
Regulates: regulates intrinsic apoptotic signaling pathway
Child terms with annotated genes: regulation of oxidative stress-induced intrinsic apoptotic signaling pathway (22); regulation of intrinsic apoptotic signaling pathway in response to osmotic stress (2); regulation of intrinsic apoptotic signaling pathway in response to DNA damage (19); regulation of endoplasmic reticulum stress-induced intrinsic apoptotic signaling pathway (14); regulation of intrinsic apoptotic signaling pathway by p53 class mediator (12); regulation of hypoxia-induced intrinsic apoptotic signaling pathway (2); regulation of nitrosative stress-induced intrinsic apoptotic signaling pathway (1); negative regulation of intrinsic apoptotic signaling pathway (54); positive regulation of intrinsic apoptotic signaling pathway (28)
Aspect: biological process
Evidence codes: IBA biological aspect of ancestor; IEA electronic annotation

Genes annotated directly (3):
- CYLD (CYLD lysine 63 deubiquitinase): involved in, IBA; IEA
- PTPMT1 (protein tyrosine phosphatase mitochondrial 1): involved in, IEA
- STYXL1 (serine/threonine/tyrosine interacting like 1): involved in, IEA

Further genes annotated to more specific terms (85):
ACKR3, ATAD5, ATF4, BAX, BBC3, BCAP31, BCL2L1, BCL2L12, BCLAF1, BECN1, BID, BOK, CCAR2, CD44, CD74, CDKN2D, CLU, CREB3, CTNNB1, CXCL12, DDIAS, DDX3X, DNAJA1, EIF2AK3, EPO,
ERP29, FBXW7, FIS1, FZD1, G2E3, GSDME, HERPUD1, HIF1A, HSPB1, HYOU1, IL10, KDM1A, KDSR, LCK, LRRK2, MARCHF7, MDM2, MIF, MMP9, MSX1, MYC, NACC2, NCK1, NFE2L2, NKX3-1,
NME5, NONO, NUPR1, P4HB, PARL, PINK1, PLAUR, PPIA, PRKN, PTGS2, PTPN1, RACK1, RNF183, RPL26, S100A8, SELENOS, SFPQ, SIAH1, SNAI1, SNAI2, SOD1, SOD2, SRC, SYVN1, TMBIM6,
TMEM161A, TP53, TP53BP1, TREM2, TRIM32, UBQLN1, URI1, VNN1, WNT1, XBP1
